Organism: Xenopus tropicalis
Source: Gene Ontology annotations
Aspect: biological process
Evidence codes: IBA biological aspect of ancestor; IEA electronic annotation

Genes annotated directly (2):
- otulin (OTU deubiquitinase with linear linkage specificity): involved in, IBA
- spata2 (spermatogenesis associated 2): acts upstream of or within, IEA | involved in, IBA

Further genes annotated to more specific terms (1):
- cpne1 (copine I)

GO term: regulation of tumor necrosis factor-mediated signaling pathway
Any process that modulates the rate or extent of the tumor necrosis factor-mediated signaling pathway. The tumor necrosis factor-mediated signaling pathway is the series of molecular signals generated as a consequence of tumor necrosis factor binding to a cell surface receptor.
Identifier: GO:0010803
Synonyms: regulation of TNF signaling; regulation of TNF-mediated signaling pathway; regulation of tumor necrosis factor-mediated signalling pathway
Parent terms: is a regulation of cytokine-mediated signaling pathway
Regulates: regulates tumor necrosis factor-mediated signaling pathway
Child terms with annotated genes: positive regulation of tumor necrosis factor-mediated signaling pathway (1)
